Gene list: dap3
Species: Homo sapiens
Database: Harmonizome dataset GeneRIF Biological Term Annotations
Description: death associated protein 3. Mammalian mitochondrial ribosomal proteins are encoded by nuclear genes and help in protein synthesis within the mitochondrion. Mitochondrial ribosomes (mitoribosomes) consist of a small 28S subunit and a large 39S subunit. They have an estimated 75% protein to rRNA composition compared to prokaryotic ribosomes, where this ratio is reversed. Another difference between mammalian mitoribosomes and prokaryotic ribosomes is that the latter contain a 5S rRNA. Among different species, the proteins comprising the mitoribosome differ greatly in sequence, and sometimes in biochemical properties, which prevents easy recognition by sequence homology. This gene encodes a 28S subunit protein that also participates in apoptotic pathways which are initiated by tumor necrosis factor-alpha, Fas ligand, and gamma interferon. This protein potentially binds ATP/GTP and might be a functional partner of the mitoribosomal protein S27. Multiple alternatively spliced transcript variants encoding distinct isoforms have been found for this gene. Pseudogenes corresponding to this gene are found on chromosomes 1q and 2q. [provided by RefSeq, Dec 2010] (NCBI Entrez Gene Database, 7818)
Set type: biological term
Association: gene-biological term associations from literature-supported statements describing functions of genes
Measurement: association by literature curation

Genes (8):
- B4GALT3 (beta-1,4-galactosyltransferase 3)
- DAP3 (death associated protein 3)
- MAVS (mitochondrial antiviral signaling protein)
- NR3C1 (nuclear receptor subfamily 3 group C member 1)
- RGS16 (regulator of G protein signaling 16)
- TMEM183A (transmembrane protein 183A)
- TNFSF10 (TNF superfamily member 10)
- UCK2 (uridine-cytidine kinase 2)
